microRNA set: RPP30
Species: Homo sapiens
Database: miEAA, miRTarBase mature

microRNAs (30):
hsa-miR-106b-5p, hsa-miR-1273h-5p, hsa-miR-149-3p, hsa-miR-15a-5p, hsa-miR-30b-3p, hsa-miR-30c-1-3p, hsa-miR-30c-2-3p, hsa-miR-3122, hsa-miR-324-5p, hsa-miR-363-5p, hsa-miR-3689a-3p, hsa-miR-3689b-3p, hsa-miR-3689c, hsa-miR-3913-5p, hsa-miR-450a-1-3p, hsa-miR-4517, hsa-miR-4728-5p, hsa-miR-6089, hsa-miR-615-3p, hsa-miR-6505-5p, hsa-miR-6513-5p, hsa-miR-6745, hsa-miR-6779-5p, hsa-miR-6780a-5p, hsa-miR-6785-5p,
hsa-miR-6788-5p, hsa-miR-6799-5p, hsa-miR-6883-5p, hsa-miR-7106-5p, hsa-miR-887-5p
